Organism: Rattus norvegicus
Source: miEAA, GO Annotations indirect mature

microRNAs (4):
- rno-miR-34a-5p
- rno-miR-290
- rno-miR-292-5p
- rno-miR-93-5p

microRNA set: glutathione transport (GO:0034635)
